# amylin receptor complex 2

Organism: Rattus norvegicus
Source: Gene Ontology annotations
Aspect: cellular component
Evidence codes: ISO sequence orthology

A G protein-coupled receptor complex that serves as a receptor for amylin polypeptide (AMY) and consists of a calcitonin receptor (CTR/CALCR) and a receptor activity-modifying protein (RAMP) 2. Amylin receptor complex 2 (AMY2) also serves as a receptor for adrenomedullin (AM/ADM).

Genes annotated directly (1):
- Calcr (calcitonin receptor): part of, ISO

Identifier: GO:0150057
Synonyms: AMY2 complex
Parent terms: is a amylin receptor complex
